actin filament polymerization
Drosophila melanogaster, Gene Ontology annotations

Assembly of actin filaments by the addition of actin monomers to a filament.

Identifier: GO:0030041
Synonyms: actin polymerization
Parent terms: is a actin polymerization or depolymerization; is a protein polymerization
Aspect: biological process
Evidence codes: IBA biological aspect of ancestor; IEA electronic annotation; IGI genetic interaction; IMP mutant phenotype; ISS sequence or structural similarity; TAS traceable author statement

Genes annotated directly (11):
- ALiX (ALG-2 interacting protein X): involved in, IMP PMID:12975351
- Arpc2 (Actin-related protein 2/3 complex, subunit 2): involved in, IEA; IBA
- Arpc4 (Actin-related protein 2/3 complex, subunit 4): involved in, IEA
- CCDC53 (Coiled-coil domain containing 53): involved in, IBA
- Cdc42 (Cell division cycle 42): involved in, IMP PMID:8947551
- chic (chickadee): involved in, TAS PMID:12147138
- dia (diaphanous): involved in, IBA
- Gel (Gelsolin): involved in, ISS
- SelR (Selenoprotein R): involved in, IGI with Mical PMID:24212093
- Strump (Strumpellin): involved in, IBA
- tsr (twinstar): involved in, IMP PMID:12975351
